Organism: Mus musculus
Source: MSigDB 2026.2.Mm, Mammalian Phenotype Ontology

Members (11):
Apc, Cfap53, Dsc1, Hr, Plcd1, Polb, Porcn, Ptch1, Rxra, Vdr, Zdhhc21

Gene set: MP_SKIN_CYST
presence of one or more abnormal membranous sacs in any portion of the skin
Exact source: MP:0031309
